Organism: Homo sapiens
Source: miEAA, TransmiR Transcription factors precursor

microRNAs (38):
- hsa-let-7i
- hsa-mir-1248
- hsa-mir-1307
- hsa-mir-191
- hsa-mir-1914
- hsa-mir-3064
- hsa-mir-3140
- hsa-mir-3157
- hsa-mir-374a
- hsa-mir-425
- hsa-mir-4453
- hsa-mir-4485
- hsa-mir-4706
- hsa-mir-4716
- hsa-mir-4728
- hsa-mir-4730
- hsa-mir-4779
- hsa-mir-5047
- hsa-mir-545
- hsa-mir-548al
- hsa-mir-5697
- hsa-mir-586
- hsa-mir-589
- hsa-mir-591
- hsa-mir-593
- hsa-mir-647
- hsa-mir-6501
- hsa-mir-6529
- hsa-mir-6719
- hsa-mir-6735
- hsa-mir-6779
- hsa-mir-6780a
- hsa-mir-6780b
- hsa-mir-6826
- hsa-mir-6892
- hsa-mir-7112
- hsa-mir-92b
- hsa-mir-933

microRNA set: KLF6
